Organism: Gallus gallus
Source: Gene Ontology annotations
Aspect: biological process
Evidence codes: IEA electronic annotation

Genes annotated directly (2):
- FURIN (furin, paired basic amino acid cleaving enzyme): involved in, IEA
- PCSK5 (proprotein convertase subtilisin/kexin type 5): involved in, IEA

Further genes annotated to more specific terms (62):
- A0A8V0Y6A7
- CHMP2A (charged multivesicular body protein 2A)
- GPR15 (G protein-coupled receptor 15)
- DDB1 (damage specific DNA binding protein 1)
- CAV2 (caveolin 2)
- ITGAV (integrin subunit alpha V)
- LRSAM1 (leucine rich repeat and sterile alpha motif containing 1)
- LRP1 (LDL receptor related protein 1)
- CHMP1B (charged multivesicular body protein 1B)
- CD81 (CD81 molecule)
- BICD1 (BICD cargo adaptor 1)
- VPS4A (vacuolar protein sorting 4 homolog A)
- EPS15 (epidermal growth factor receptor pathway substrate 15)
- VPS37C (VPS37C subunit of ESCRT-I)
- RAB7A (RAB7A, member RAS oncogene family)
- SLC7A1 (solute carrier family 7 member 1)
- CTSB (cathepsin B)
- LRP4 (LDL receptor related protein 4)
- PLSCR1 (phospholipid scramblase 1)
- CHMP5 (charged multivesicular body protein 5)
- MVB12B (multivesicular body subunit 12B)
- HYAL2 (hyaluronidase 2)
- SIVA1 (SIVA1 apoptosis inducing factor)
- TBC1D20 (TBC1 domain family member 20)
- PCBP2 (poly(rC) binding protein 2)
- NPC1 (NPC intracellular cholesterol transporter 1)
- CHMP7 (charged multivesicular body protein 7)
- CD4 (CD4 molecule)
- CHMP4C (charged multivesicular body protein 4C)
- GRK2 (G protein-coupled receptor kinase 2)
- A0A8V0YP80
- MYH10 (myosin, heavy chain 10, non-muscle)
- USP6NL (USP6 N-terminal like)
- INSR (insulin receptor)
- LRRC15 (leucine rich repeat containing 15)
- MVB12A (multivesicular body subunit 12A)
- XPR1 (xenotropic and polytropic retrovirus receptor 1)
- MYH9 (myosin, heavy chain 9, non-muscle)
- KPNA2 (karyopherin subunit alpha 2)
- ZNF639 (zinc finger protein 639)
- SMPD1 (sphingomyelin phosphodiesterase 1)
- NECTIN1 (nectin cell adhesion molecule 1)
- VPS4B (vacuolar protein sorting 4 homolog B)
- DAG1 (dystroglycan 1)
- CATSPER4 (cation channel sperm associated 4)
- SLC20A2 (solute carrier family 20 member 2)
- PIKFYVE (phosphoinositide kinase, FYVE-type zinc finger containing)
- AVPR1B (arginine vasopressin receptor 1B)
- NECTIN3 (nectin cell adhesion molecule 3)
- CHMP2B (charged multivesicular body protein 2B)
- RAB43 (RAB43, member RAS oncogene family)
- TPCN2 (two pore segment channel 2)
- AXL (AXL receptor tyrosine kinase)
- DDX6 (DEAD-box helicase 6)
- HSP90AB1 (heat shock protein 90 alpha family class B member 1)
- NRP1 (neuropilin 1)
- CHMP3 (charged multivesicular body protein 3)
- CAV1 (caveolin 1)
- ITGB3 (integrin subunit beta 3)
- VPS37B (VPS37B subunit of ESCRT-I)
- GAS6 (growth arrest specific 6)
- AGTR1 (angiotensin II receptor type 1)

GO term: viral life cycle
A set of processes which all viruses follow to ensure survival; includes attachment and entry of the virus particle, decoding of genome information, translation of viral mRNA by host ribosomes, genome replication, and assembly and release of viral particles containing the genome.
Identifier: GO:0019058
Parent terms: is a viral process
Child terms with annotated genes: virion attachment to host cell (3); virion assembly (21); virus maturation (2); viral release from host cell (13); viral genome replication (3); symbiont entry into host cell (35); intracellular transport of virus (1)
